# threonine-type endopeptidase activity

Organism: Xenopus tropicalis
Source: Gene Ontology annotations
Aspect: molecular function
Evidence codes: IBA biological aspect of ancestor; IEA electronic annotation

Catalysis of the hydrolysis of internal peptide bonds in a polypeptide chain by a mechanism in which the hydroxyl group of a threonine residue at the active center acts as a nucleophile.

Genes annotated directly (1):
- tasp1 (taspase 1): enables, IEA; IBA

Genes annotated directly: enables, IEA (7):
- psmb11 (proteasome (prosome, macropain) subunit, beta type, 11)
- psmb5 (proteasome subunit beta 5)
- psmb6 (proteasome subunit beta 6)
- psmb7 (proteasome (prosome, macropain) subunit, beta type, 7)
- psmb7.2 (proteasome subunit beta 7)
- psmb8 (proteasome 20S subunit beta 8)
- psmb9 (proteasome subunit beta 9)

Identifier: GO:0004298
Synonyms: threonine endopeptidase activity
Parent terms: is a endopeptidase activity; is a threonine-type peptidase activity
